# triokinase activity

Organism: Aspergillus nidulans FGSC A4
Source: Gene Ontology annotations
Aspect: molecular function
Evidence codes: IEA electronic annotation

Catalysis of the reaction: D-glyceraldehyde + ATP = D-glyceraldehyde 3-phosphate + ADP + 2 H+.

Genes annotated directly (1):
- ANIA_00034 (putative dihydroxyacetone kinase (DakA)): enables, IEA

Identifier: GO:0050354
Parent terms: is a kinase activity; is a phosphotransferase activity, alcohol group as acceptor
